Set: Myogenesis
Species: Homo sapiens
Database: Harmonizome dataset Reactome Pathways 2024
Link: https://reactome.org/PathwayBrowser/#/R-HSA-525793
Set type: pathway
Association: protein-pathway associations from curated pathways
Measurement: association by literature curation

Genes (29):
- CDH2 (cadherin 2)
- SPAG9 (sperm associated antigen 9)
- CTNNB1 (catenin beta 1)
- BNIP2 (BCL2 interacting protein 2)
- MYOD1 (myogenic differentiation 1)
- TCF12 (transcription factor 12)
- MEF2B (myocyte enhancer factor 2B)
- MAP2K6 (mitogen-activated protein kinase kinase 6)
- MEF2D (myocyte enhancer factor 2D)
- MYF6 (myogenic factor 6)
- MEF2C (myocyte enhancer factor 2C)
- BOC (BOC cell adhesion associated, oncogene regulated)
- CTNNA2 (catenin alpha 2)
- CDH15 (cadherin 15)
- NTN3 (netrin 3)
- CTNNA1 (catenin alpha 1)
- MAPK14 (mitogen-activated protein kinase 14)
- ABL1 (ABL proto-oncogene 1, non-receptor tyrosine kinase)
- CDON (cell adhesion associated, oncogene regulated)
- MEF2A (myocyte enhancer factor 2A)
- MAPK11 (mitogen-activated protein kinase 11)
- MAPK12 (mitogen-activated protein kinase 12)
- CDH4 (cadherin 4)
- TCF4 (transcription factor 4)
- MYOG (myogenin)
- MYF5 (myogenic factor 5)
- TCF3 (transcription factor 3)
- NEO1 (neogenin 1)
- CDC42 (cell division cycle 42)
